GO term: intracellular sodium-activated potassium channel activity
Species: Gallus gallus
Database: Gene Ontology annotations
Description: Enables the transmembrane transfer of potassium by a channel that opens in response to stimulus by a sodium ion or ions. Transport by a channel involves facilitated diffusion of a solute (by an energy-independent process) involving passage through a transmembrane aqueous pore or channel, without evidence for a carrier-mediated mechanism. Sodium activated potassium channels have distinctive properties, including a large single channel conductance, subconductance states, and a block of single channel currents at positive potentials, similar to inward rectification.
Identifier: GO:0005228
Synonyms: intracellular sodium activated potassium channel activity
Parent terms: is a potassium channel activity; is a monoatomic ion-gated channel activity; is a ligand-gated monoatomic cation channel activity
Aspect: molecular function
Evidence codes: IBA biological aspect of ancestor; IEA electronic annotation

Genes annotated directly (2):
- KCNT1 (potassium sodium-activated channel subfamily T member 1): enables, IBA; IEA
- KCNT2 (potassium sodium-activated channel subfamily T member 2): enables, IBA; IEA
